Phenotype: abnormal eating behavior
Species: Mus musculus
Database: Mouse Genome Informatics, Mammalian Phenotype annotations of single-gene genotypes
Description: altered ability to consume foods or atypical consumption pattern
Identifier: MP:0001431
Synonyms: abnormal eating behaviour
Parent terms: is a abnormal consumption behavior
Child terms with annotated genes: abnormal food preference (19); abnormal suckling behavior (114); abnormal food intake (456); abnormal mastication (1); abnormal circadian feeding behavior (1); abnormal eating frequency (2); abnormal compensatory feeding amount (18)
Further genes annotated only to more specific terms: 516

Genes whose perturbation gives this phenotype (64):
- Acot13 (acyl-CoA thioesterase 13): Acot13<tm1Deco>/Acot13<tm1Deco> PMID:22345407
- Adgrl3 (adhesion G protein-coupled receptor L3): Adgrl3<Gt(S17-5H1)Sor>/Adgrl3<Gt(S17-5H1)Sor> PMID:27247960
- Agrp (agouti related neuropeptide): Agrp<tm2(HBEGF)Rpa>/Agrp<+> PMID:16254186; Agrp<tm2(HBEGF)Rpa>/Agrp<tm2(HBEGF)Rpa> PMID:16254186
- Agtr2 (angiotensin II receptor, type 2): Agtr2<tm1Tin>/Y PMID:15793237
- Apba2 (amyloid beta precursor protein binding family A member 2): Apba2<tm1Tsuz>/Apba2<tm1Tsuz> PMID:19420255
- Atp8a2 (ATPase, aminophospholipid transporter-like, class I, type 8A, member 2): Atp8a2<wl-vmd>/Atp8a2<wl-vmd> PMID:1634998
- Bbs12 (Bardet-Biedl syndrome 12): Bbs12<tm1.1Vmar>/Bbs12<tm1.1Vmar> PMID:22958920
- Brd2 (bromodomain containing 2): Brd2<Gt(RRT234)Byg>/Brd2<+> PMID:19883376
- Cacna2d2 (calcium channel, voltage-dependent, alpha 2/delta subunit 2): Cacna2d2<tm1Svi>/Cacna2d2<tm1Svi> PMID:15331424
- Cckbr (cholecystokinin B receptor): Cckbr<tm1Tom>/Cckbr<tm1Tom> PMID:11925470
- Ces1d (carboxylesterase 1D): Ces1d<tm1Reli>/Ces1d<tm1Reli> PMID:20197051
- Clock (clock circadian regulator): Clock<m1Jt>/Clock<m1Jt> PMID:15845877
- Crhr2 (corticotropin releasing hormone receptor 2): Crhr2<tm1Mpsp>/Crhr2<tm1Mpsp> PMID:10742107
- Csf1 (colony stimulating factor 1 (macrophage)): Csf1<op>/Csf1<op> PMID:9137093
- Dusp1 (dual specificity phosphatase 1): Dusp1<tm1Brv>/Dusp1<tm1Brv> PMID:16814733
- Eif2ak4 (eukaryotic translation initiation factor 2 alpha kinase 4): Eif2ak4<tm1Drc>/Eif2ak4<tm1Drc> PMID:15213227
- Errfi1 (ERBB receptor feedback inhibitor 1): Errfi1<tm1.1Jwj>/Errfi1<tm1.1Jwj> PMID:19710174
- Foxp2 (forkhead box P2): Foxp2<tm2.2Woen>/Foxp2<+> PMID:19490899
- Fto (FTO alpha-ketoglutarate dependent dioxygenase): Fto<tm1.3Pzg>/Fto<tm1.3Pzg> PMID:21103374; Fto<tm1.2Pzg>/Fto<tm1.2Pzg> PMID:21103374
- Gatm (glycine amidinotransferase (L-arginine:glycine amidinotransferase)): Gatm<tm1.1Isb>/Gatm<tm1.1Isb> PMID:23026748
- Glb1 (galactosidase, beta 1): Glb1<tm1Jmat>/Glb1<tm1Jmat> PMID:9337086
- Gnas (GNAS complex locus): Gnas<tm3Jop>/Gnas<+> PMID:22215617
- Gpd2 (glycerol phosphate dehydrogenase 2, mitochondrial): Gpd2<tm1Tka>/Gpd2<tm1Tka> PMID:12960027
- Gpsm1 (G-protein signalling modulator 1 (AGS3-like, C. elegans)): Gpsm1<tm1.1Lajb>/Gpsm1<tm1.1Lajb> PMID:18450958
- Gt(ROSA)26Sor (gene trap ROSA 26, Philippe Soriano): Gt(ROSA)26Sor<tm3(RNAi:Fabp4)Mrl>/Gt(ROSA)26Sor<+> PMID:20603627
- Gtf2ird1 (general transcription factor II I repeat domain-containing 1): Gtf2ird1<Tg(Alb1-Myc)166.8Sst>/Gtf2ird1<Tg(Alb1-Myc)166.8Sst> PMID:22652393; Gtf2ird1<Tg(Alb1-Myc)166.8Sst>/Gtf2ird1<+> PMID:22652393
- Hap1 (huntingtin-associated protein 1): Hap1<tm1Hay>/Hap1<tm1Hay> PMID:11971876
- Hdac4 (histone deacetylase 4): Hdac4<em1Hcu>/Hdac4<em1Hcu> PMID:32153359
- Igf2bp1 (insulin-like growth factor 2 mRNA binding protein 1): Igf2bp1<Gt(OST33739)Lex>/Igf2bp1<Gt(OST33739)Lex> PMID:15121863
- Igfbp3 (insulin-like growth factor binding protein 3): Igfbp3<tm1Lex>/Igfbp3<tm1Lex> PMID:20926583
- Leap2 (liver-expressed antimicrobial peptide 2): Leap2<em1Jmz>/Leap2<em1Jmz> PMID:34428557
- Lep (leptin): Lep<m1Yst>/Lep<m1Yst> PMID:21151569
- Lepr (leptin receptor): Lepr<db>/Lepr<db> PMID:20068132; Lepr<m5Btlr>/Lepr<m5Btlr> PMID:19582570; Lepr<tm4Mgmj>/Lepr<tm4Mgmj> PMID:20068132; 2 more
- Lrrc4b (leucine rich repeat containing 4B): Lrrc4b<tm1Lex>/Lrrc4b<tm1Lex> PMID:31166939
- Maf (MAF bZIP transcription factor): Maf<tm1Gsb>/Maf<tm1Gsb> PMID:10603348
- Maoa (monoamine oxidase A): Maoa<Tg(H2-K1-Ifnb1)8Seif>/Y PMID:7792602; Maoa<Tg(H2-K1-Ifnb1)8Seif>/? PMID:7792602
- Mark2 (MAP/microtubule affinity regulating kinase 2): Mark2<tm1Hpw>/Mark2<tm1Hpw> PMID:17372192
- Mboat7 (membrane bound O-acyltransferase domain containing 7): Mboat7<tm1a(KOMP)Wtsi>/Mboat7<tm1a(KOMP)Wtsi> PMID:23472195
- Mc3r (melanocortin 3 receptor): Mc3r<tm1Lvp>/Mc3r<tm1Lvp> PMID:10973258
- Mgll (monoglyceride lipase): Mgll<tm1.1Rzim>/Mgll<tm1.1Rzim> PMID:21454566
- Ncoa3 (nuclear receptor coactivator 3): Ncoa3<tm1.1Bwo>/Ncoa3<tm1.1Bwo> PMID:20534466
- Ncor2 (nuclear receptor co-repressor 2): Ncor2<Gt(RRM275)Byg>/Ncor2<+> PMID:20371609
- Nfic (nuclear factor I/C): Nfic<tm1Rmg>/Nfic<tm1Rmg> PMID:12529411
- Nos2 (nitric oxide synthase 2, inducible): Nos2<tm1Lau>/Nos2<tm1Lau> PMID:16876161
- Npy1r (neuropeptide Y receptor Y1): Npy1r<tm1Aka>/Npy1r<tm1Aka> PMID:10698177
- Npy2r (neuropeptide Y receptor Y2): Npy2r<tm1.1Hhz>/Npy2r<tm1.1Hhz> PMID:12072562; Npy2r<tm1.1Hhz>/Npy2r<tm1.1Hhz> PMID:12861009
- Npy4r (neuropeptide Y receptor Y4): Npy4r<tm1.1Hhz>/Npy4r<tm1.1Hhz> PMID:12861009
- Nr2c2 (nuclear receptor subfamily 2, group C, member 2): Nr2c2<tm1Amj>/Nr2c2<tm1Amj> PMID:20864514
- Otc (ornithine transcarbamylase): Otc<spf>/Y PMID:8750014
- Pdyn (prodynorphin): Pdyn<tm1(cre)Czer>/Pdyn<tm1(cre)Czer> PMID:17456788
- Pex7 (peroxisomal biogenesis factor 7): Pex7<tm1Rjaw>/Pex7<tm1Rjaw> PMID:12915479
- Pnrc2 (proline-rich nuclear receptor coactivator 2): Pnrc2<tm1Shch>/Pnrc2<tm1Shch> PMID:17971453
- Ptprd (protein tyrosine phosphatase receptor type D): Ptprd<tm1Yiw>/Ptprd<tm1Yiw> PMID:10856223
- Runx3 (runt related transcription factor 3): Runx3<tm1Yg>/Runx3<tm1Yg> PMID:15514019
- Scd1 (stearoyl-Coenzyme A desaturase 1): Scd1<tm1Ntam>/Scd1<tm1Ntam> PMID:18054317
- Scnn1a (sodium channel, nonvoltage-gated 1 alpha): Scnn1a<tm1Rss>/Scnn1a<tm1Rss> PMID:8589728
- Sik3 (SIK family kinase 3): Sik3<tm1Htake>/Sik3<tm1Htake> PMID:22662228
- Slc34a1 (solute carrier family 34 (sodium phosphate), member 1): Slc34a1<tm1Hten>/Slc34a1<tm1Hten> PMID:9560283
- Tardbp (TAR DNA binding protein): Tardbp<em1Rhbr>/Tardbp<em1Rhbr> PMID:29556029
- Tlr5 (toll-like receptor 5): Tlr5<tm1Flv>/Tlr5<tm1Flv> PMID:20203013
- Tor1a (torsin family 1, member A (torsin A)): Tor1a<tm2Wtd>/Tor1a<tm2Wtd> PMID:22393392
- Wfs1 (wolframin ER transmembrane glycoprotein): Wfs1<tm1Koks>/Wfs1<tm1Koks> PMID:19041897
- Zeb1 (zinc finger E-box binding homeobox 1): Zeb1<tm1.1Ajg>/Zeb1<tm2.1Ajg> PMID:21980308
- Zfhx3 (zinc finger homeobox 3): Zfhx3<tm1.2Jtd>/Zfhx3<+> PMID:22644989
